Organism: Homo sapiens
Source: Harmonizome dataset DISEASES Text-mining Gene-Disease Association Evidence Scores
Set type: disease
Association: gene-disease associations from automated text-mining of biomedical literature
Measurement: association by text-mining

Genes (179):
SPAST, ATL1, SPG11, NIPA1, REEP1, KIF5A, SPG7, ZFYVE27, WASHC5, ZFYVE26, SPG21, SPART, AFG3L2, RTN2, ALS2, IFT122, REEP2, DDHD2, CYP7B1, FA2H, CCDC62, SNX15, PNPLA6, DDHD1, AP5Z1,
GJC2, WASHC3, L1CAM, KIF5C, ERLIN2, BSCL2, AP4B1, EXOSC3, PNPLA7, DYNC1LI2, CYP2U1, AP5M1, KIF1C, SLC33A1, PI4K2A, KIF1A, MYO1H, SLC30A6, GBA2, SURF4, TMCO5A, HSPD1, RTN1, PLP1, CDIN1,
SNX7, LINC02694, VPS29, WASHC1, RPS6KC1, DNAH8, KIF13B, EEA1, REEP6, PNPLA1, ALDH16A1, VPS4A, KIF5B, IFT81, SLC12A6, ATXN3, HSPE1, WASHC4, PIKFYVE, MAPRE3, GBP3, KATNA1, AP4S1, ZNF512B, SLC8A3,
VPS37A, VCP, WASH7P, WASH6P, AP4E1, B4GALNT1, NIPAL4, CXCL1, RAB11B, RNASEH2B, SEMA6D, BICD2, RAB43, HSPB8, DCTN1, MFN2, AP4M1, UBE3B, FNDC3A, DYNC1H1, SACS, VPS4B, CNTLN, RTN3, CCS,
NKX1-1, ATP2B4, ARL2, SLC16A2, SSNA1, CKAP4, KTN1, SETX, C19orf12, CHD8, MAP1A, TTBK2, CLPP, MEIS2, WWP1, ATL2, TIMM8A, BHLHE22, CACNB4, SUB1, FEZF2, AUTS2, PLA2G6, ATXN2, ITCH,
UNC5C, HSPB1, PLIN3, TBR1, CAPN1, IMPACT, TPPP, SPTLC1, IGF2R, CHRM1, PLIN2, RASGRP1, TUBA1A, KCNJ3, UBQLN2, EPS15, PLEKHG4, SPTBN2, AATF, PLEK, VPS35, SATB2, GCH1, OPA3, SPRED1,
LITAF, GPHN, C9orf72, GARS1, DNM1, BCL11B, IGHMBP2, MFN1, YME1L1, EPHB3, GDAP1, BCS1L, APTX, NEDD4, F12, GABRB3, ARSA, TFG, ATXN7, CHRNA1, SORT1, MCF2, IMMT, CDK5, KIF1B,
PNPLA2, ATP7A, TCF4, MAP1B

Gene set: hereditary spastic paraplegia
A paraplegia that is characterized by progressive stiffness and contraction (spasticity) in the lower limbs. (Human Disease Ontology, DOID_2476)
